Relations of Homo sapiens BTG3 in curated interaction databases, through Pathway Commons

BTG3 interacts with ADNP2 (IntAct) [PMID 35914814]; AFF4 (IntAct) [PMID 35914814]; AGAP2 (IntAct) [PMID 35914814]; AHCYL1 (IntAct) [PMID 35914814]; AIP (IntAct) [PMID 35914814]; ATXN1 (IntAct/BioGRID/HPRD) [PMID 16713569]; BANP (HPRD) [PMID 10940556]; BLK (IntAct/BioGRID) [PMID 32707033]; BTRC (IntAct/BioGRID) [PMID 28514442, 33961781]; CACNA1A (IntAct/BioGRID) [PMID 21078624]; CAPZB (BioGRID) [PMID 35271311]; CCDC13 (IntAct) [PMID 35914814]; CCT7 (IntAct) [PMID 35914814]; CHEK1 (BioGRID) [PMID 23533280, 29735693]; CLTC (IntAct) [PMID 35914814]; CLU (IntAct) [PMID 35914814]; CNOT1 (IntAct/BioGRID) [PMID 26496610]; CNOT10 (BioGRID) [PMID 33961781]; CNOT11 (IntAct/BioGRID) [PMID 28514442, 33961781]; CNOT3 (BioGRID) [PMID 33961781]; CNOT6L (BioGRID) [PMID 29395067, 33961781]; CNOT7 (IntAct/BioGRID/HPRD) [PMID 11429045, 26186194, 28514442, 33961781]; CNOT8 (IntAct) [PMID 35914814]; CNTN4 (IntAct) [PMID 35914814]; COPS5 (IntAct) [PMID 35914814].
BTG3 interacts with CREBZF (IntAct) [PMID 35914814]; CRYL1 (IntAct) [PMID 35914814]; CUL2 (IntAct/BioGRID) [PMID 21145461]; DCLK2 (IntAct) [PMID 35914814]; DDX18 (IntAct) [PMID 35914814]; DIS3L (IntAct) [PMID 35914814]; DMAP1 (IntAct) [PMID 35914814]; DNAJC14 (IntAct) [PMID 35914814]; DNAJC7 (IntAct) [PMID 35914814]; DYNC1H1 (IntAct) [PMID 35914814]; E2F1 (IntAct) [PMID 17690688]; EIF3C (IntAct) [PMID 35914814]; EIF3F (IntAct) [PMID 35914814]; EPRS1 (IntAct) [PMID 35914814]; FANCD2OS (BioGRID) [PMID 33961781]; FHL2 (BioGRID) [PMID 33961781]; FTL (BioGRID) [PMID 33961781]; GLUL (IntAct) [PMID 35914814]; HECTD2 (IntAct) [PMID 35914814]; HIVEP2 (IntAct) [PMID 35914814]; HSP90AA1 (IntAct) [PMID 35914814]; HSP90AB1 (IntAct) [PMID 35914814]; KCNQ2 (IntAct) [PMID 35914814]; KDM3A (IntAct) [PMID 35914814]; KIF3A (IntAct) [PMID 35914814].
BTG3 interacts with MAPK8IP3 (IntAct) [PMID 35914814]; MORF4L1 (IntAct) [PMID 35914814]; MRPL38 (IntAct) [PMID 35914814]; MTM1 (IntAct) [PMID 35914814]; MYCBP2 (IntAct) [PMID 35914814]; NANOS2 (IntAct/BioGRID) [PMID 28514442, 33961781]; NISCH (IntAct) [PMID 35914814]; NRBP1 (IntAct) [PMID 35914814]; OGT (IntAct) [PMID 35914814]; OSBPL8 (IntAct) [PMID 35914814]; OTOF (IntAct) [PMID 35914814]; PABPN1L (BioGRID) [PMID 33961781]; PAK1 (IntAct) [PMID 35914814]; PAX6 (IntAct) [PMID 35914814]; PLA2G3 (IntAct) [PMID 35914814]; PLEKHB1 (IntAct) [PMID 35914814]; PPP2R5E (IntAct) [PMID 35914814]; PPP3CA (IntAct) [PMID 35914814]; PRKAR1A (IntAct) [PMID 35914814]; QARS1 (IntAct) [PMID 35914814]; RANBP9 (IntAct) [PMID 35914814]; RBL2 (IntAct) [PMID 35914814]; RIBC1 (IntAct/BioGRID) [PMID 28514442, 33961781]; RNF10 (IntAct) [PMID 35914814]; RSPH1 (IntAct) [PMID 35914814].
BTG3 interacts with SEC23IP (IntAct) [PMID 35914814]; SETDB1 (IntAct) [PMID 35914814]; SMG5 (IntAct) [PMID 35914814]; SPARCL1 (IntAct) [PMID 35914814]; SRPK2 (IntAct) [PMID 35914814]; SYNE1 (IntAct) [PMID 35914814]; TAF1 (IntAct) [PMID 35914814]; TAF6 (IntAct) [PMID 35914814]; TEX13A (IntAct/BioGRID) [PMID 28514442, 33961781]; TMLHE (BioGRID) [PMID 33961781]; TNRC6A (BioGRID) [PMID 29395067]; TNRC6B (BioGRID) [PMID 29395067]; TRIM32 (IntAct) [PMID 35914814]; TSC2 (IntAct) [PMID 35914814]; TSPAN7 (IntAct) [PMID 35914814]; UHMK1 (IntAct/BioGRID) [PMID 32707033]; USP8 (IntAct) [PMID 35914814]; WAPL (IntAct) [PMID 35914814]; WDFY3 (IntAct) [PMID 35914814]; XPC (IntAct) [PMID 35914814]; ZNF532 (IntAct) [PMID 35914814]; ZNF592 (IntAct) [PMID 35914814].